visceral heterotaxy 14
Rattus norvegicus, Rat Genome Database disease ontology annotations

A visceral heterotaxy that has material basis in homozygous or compound heterozygous mutation in the C1ORF127 gene on chromosome 1p36.

Identifier: DOID:0061123
Synonyms: HETEROTAXY, VISCERAL, 14, AUTOSOMAL; HTX14
Parent terms: is a Visceroatrial Heterotaxy, Autosomal Recessive
Evidence codes: ISO sequence orthology

Genes annotated directly (1):
- Ciroz (ciliated left-right organizer protein containing ZP-N domains): ISO from OMIM; ISO from ClinVar PMID:25741868
